Organism: Homo sapiens
Source: Enrichr library GTEx Tissues V8 2023
Set type: genes expressed above or below average in a tissue or tissue sample
Resource: https://gtexportal.org/home/

Up-regulated or higher (100):
- ADAM8 (ADAM metallopeptidase domain 8)
- ADGRE2 (adhesion G protein-coupled receptor E2)
- ADGRE3 (adhesion G protein-coupled receptor E3)
- ADGRG3 (adhesion G protein-coupled receptor G3)
- ADIPOR1 (adiponectin receptor 1)
- AOAH (acyloxyacyl hydrolase)
- APBB1IP (amyloid beta precursor protein binding family B member 1 interacting protein)
- APOBR (apolipoprotein B receptor)
- AQP9 (aquaporin 9)
- ARHGAP25 (Rho GTPase activating protein 25)
- ARHGAP45 (Rho GTPase activating protein 45)
- ARHGAP9 (Rho GTPase activating protein 9)
- ARRB2 (arrestin beta 2)
- BIN2 (bridging integrator 2)
- C5AR1 (complement C5a receptor 1)
- CD300A (CD300a molecule)
- CEACAM3 (CEA cell adhesion molecule 3)
- CSF3R (colony stimulating factor 3 receptor)
- CST7 (cystatin F)
- CXCR1 (C-X-C motif chemokine receptor 1)
- CXCR2 (C-X-C motif chemokine receptor 2)
- CYTIP (cytohesin 1 interacting protein)
- DHX34 (DExH-box helicase 34)
- DOK3 (docking protein 3)
- EPB42 (erythrocyte membrane protein band 4.2)
- EVI2B (ecotropic viral integration site 2B)
- FCAR (Fc alpha receptor)
- FCGR2A (Fc gamma receptor IIa)
- FCGR3B (Fc gamma receptor IIIb)
- FCN1 (ficolin 1)
- FGD3 (FYVE, RhoGEF and PH domain containing 3)
- FMNL1 (formin like 1)
- FPR1 (formyl peptide receptor 1)
- FPR2 (formyl peptide receptor 2)
- GATA1 (GATA binding protein 1)
- GMIP (GEM interacting protein)
- GPSM3 (G protein signaling modulator 3)
- GRK6 (G protein-coupled receptor kinase 6)
- HBA2 (hemoglobin subunit alpha 2)
- HBD (hemoglobin subunit delta)
- HBQ1 (hemoglobin subunit theta 1)
- HCAR2 (hydroxycarboxylic acid receptor 2)
- HCAR3 (hydroxycarboxylic acid receptor 3)
- IFITM2 (interferon induced transmembrane protein 2)
- IL18RAP (interleukin 18 receptor accessory protein)
- IL2RG (interleukin 2 receptor subunit gamma)
- ITGAM (integrin subunit alpha M)
- ITGAX (integrin subunit alpha X)
- ITGB2 (integrin subunit beta 2)
- KCNJ15 (potassium inwardly rectifying channel subfamily J member 15)
- KIR2DL4 (killer cell immunoglobulin like receptor, two Ig domains and long cytoplasmic tail 4)
- KIR3DL1 (killer cell immunoglobulin like receptor, three Ig domains and long cytoplasmic tail 1)
- LAPTM5 (lysosomal protein transmembrane 5)
- LCP1 (lymphocyte cytosolic protein 1)
- LCP2 (lymphocyte cytosolic protein 2)
- LILRB3 (leukocyte immunoglobulin like receptor B3)
- LITAF (lipopolysaccharide induced TNF factor)
- LRRC25 (leucine rich repeat containing 25)
- LSP1 (lymphocyte specific protein 1)
- LYN (LYN proto-oncogene, Src family tyrosine kinase)
- MEFV (MEFV innate immunity regulator, pyrin)
- MFSD2B (MFSD2 lysolipid transporter B, sphingolipid)
- MPP1 (MAGUK p55 scaffold protein 1)
- MXD1 (MAX dimerization protein 1)
- MYO1F (myosin IF)
- NCF2 (neutrophil cytosolic factor 2)
- NCF4 (neutrophil cytosolic factor 4)
- PADI4 (peptidyl arginine deiminase 4)
- PIK3R5 (phosphoinositide-3-kinase regulatory subunit 5)
- PILRA (paired immunoglobin like type 2 receptor alpha)
- PRAM1 (PML-RARA regulated adaptor molecule 1)
- PROK2 (prokineticin 2)
- PSTPIP1 (proline-serine-threonine phosphatase interacting protein 1)
- PTPRC (protein tyrosine phosphatase receptor type C)
- R3HDM4 (R3H domain containing 4)
- RAC2 (Rac family small GTPase 2)
- RASGRP4 (RAS guanyl releasing protein 4)
- RHOG (ras homolog family member G)
- RNF24 (ring finger protein 24)
- SELL (selectin L)
- SELPLG (selectin P ligand)
- SIGLEC5 (sialic acid binding Ig like lectin 5)
- SIRPB1 (signal regulatory protein beta 1)
- SLA (Src like adaptor)
- SLC25A37 (solute carrier family 25 member 37)
- SPI1 (Spi-1 proto-oncogene)
- SRGN (serglycin)
- TAGAP (T cell activation RhoGTPase activating protein)
- THEMIS2 (thymocyte selection associated family member 2)
- TLR2 (toll like receptor 2)
- TMEM71 (transmembrane protein 71)
- TNFRSF10C (TNF receptor superfamily member 10c)
- TNFRSF1B (TNF receptor superfamily member 1B)
- TREM1 (triggering receptor expressed on myeloid cells 1)
- TRIM58 (tripartite motif containing 58)
- VAV1 (vav guanine nucleotide exchange factor 1)
- VNN2 (vanin 2)
- WAS (WASP actin nucleation promoting factor)
- XPO6 (exportin 6)
- ZDHHC18 (zDHHC palmitoyltransferase 18)

Gene list: Whole Blood Female 50-59
